Organism: Homo sapiens
Source: Enrichr library Jensen COMPARTMENTS
Set type: proteins located in a subcellular compartment
Resource: http://compartments.jensenlab.org/

Genes (28):
BMP7, CDCA5, FUT3, HFM1, HORMAD1, MSH4, MSH5, NEB, RAD21L1, RAD51C, RREB1, SGO2, SLC39A1, SLC39A2, SLC39A4, SPO11, STAG3, SYCE1, SYCE2, SYCE3, SYCP1, SYCP2, SYCP3, SYNM, TEX12,
TPO, TRIP13, TTN

Gene list: Transverse filament
